Organism: Homo sapiens
Source: DisGeNET, all sources
Class: Neoplastic Process

Score 0.1 to 0.3 (14):
- SDHB (succinate dehydrogenase complex iron sulfur subunit B)
- SDHD (succinate dehydrogenase complex subunit D)
- SDHC (succinate dehydrogenase complex subunit C)
- SDHAF2 (succinate dehydrogenase complex assembly factor 2)
- MAX (MYC associated transcriptional regulator X)
- RET (ret proto-oncogene)
- SDHA (succinate dehydrogenase complex flavoprotein subunit A)
- VHL (von Hippel-Lindau tumor suppressor)
- TMEM127 (transmembrane protein 127)
- DLST (dihydrolipoamide S-succinyltransferase)
- FH (fumarate hydratase)
- MDH2 (malate dehydrogenase 2)
- SLC25A11 (solute carrier family 25 member 11)
- KIF1B (kinesin family member 1B)

Score below 0.1, mostly text-mined (5):
SARDH, SORD, SDS, FGF2, PPARA

Disease: Paraganglioma of head and neck
UMLS: C1333944
